Gene set: PMC10995332__F5
Species: Homo sapiens
Database: Harmonizome dataset PFOCR Pathway Figure Associations 2024
Description: Underlying mechanism and targeted therapy strategy of miRNAs cross-regulating EMT process through multiple signaling pathways in hepatocellular carcinoma (Pathway Figure Optical Character Recognition, )
Study: PMC10995332
Link: https://pfocr.wikipathways.org/figures/PMC10995332__F5.html
Set type: pathway
Association: protein-pathway associations extracted from figures in published literature
Measurement: association by literature curation

Genes (12):
CDH1, CDH2, CTNNB1, GAB1, GATA6, IRS2, RCL1, SMYD3, TF, VIM, ZEB1, ZEB2
